Organism: Rattus norvegicus
Source: miEAA, miRWalk GO mature

microRNAs (1):
rno-miR-34a-5p

microRNA set: GO0046533 negative regulation of photoreceptor cell differentiation
